Organism: Dictyostelium discoideum
Source: Gene Ontology annotations
Aspect: biological process
Evidence codes: IBA biological aspect of ancestor

Genes annotated directly (1):
- DDB_G0294609 (hypothetical protein): involved in, IBA

GO term: DNA synthesis involved in UV-damage excision repair
Any DNA synthesis that is involved in UV-damage excision repair.
Identifier: GO:1904161
Synonyms: DNA synthesis involved in UV-damaged DNA endonuclease-dependent excision repair; DNA synthesis involved in UVDE-dependent excision repair; DNA synthesis involved in UVER
Parent terms: is a DNA synthesis involved in DNA repair; part of UV-damage excision repair
